Organism: Aspergillus nidulans FGSC A4
Source: Gene Ontology annotations
Aspect: molecular function
Evidence codes: IBA biological aspect of ancestor; IEA electronic annotation

Genes annotated directly (1):
- ANIA_04977: enables, IBA; IEA

Genes annotated directly: enables, IBA (4):
- ANIA_00394 (uncharacterized protein)
- ANIA_00403 (putative pyridine nucleotide-disulfide oxidoreductase AMID-like)
- ANIA_08525 (uncharacterized protein)
- ANIA_09315 (NAD(P)/FAD-dependent oxidoreductase)

GO term: electron-transferring-flavoprotein dehydrogenase activity
Catalysis of the reaction: a ubiquinone + reduced [electron-transfer flavoprotein] = a ubiquinol + H+ + oxidized [electron-transfer flavoprotein].
Identifier: GO:0004174
Parent terms: is a electron transfer activity; is a oxidoreductase activity, acting on the CH-NH group of donors, quinone or similar compound as acceptor
